# anisopoikilocytosis

Organism: Mus musculus
Source: Mouse Genome Informatics, Mammalian Phenotype annotations of single-gene genotypes

presence in blood of RBCs of abnormal shapes and sizes

Genes whose perturbation gives this phenotype (21):
- Slc7a1 (solute carrier family 7 (cationic amino acid transporter, y+ system), member 1): Slc7a1<tm1Rbmn>/Slc7a1<tm1Rbmn> PMID:9106662
- Spta1 (spectrin alpha, erythrocytic 1): Spta1<sph-ha>/Spta1<sph-ha> PMID:6763106; Spta1<sph-3J>/Spta1<sph-3J> PMID:20056793; Spta1<sph-4J>/Spta1<sph-4J> PMID:20056793; 1 more
- Heph (hephaestin): Heph<sla>/Heph<sla> PMID:5903585; Heph<sla>/Y PMID:5903585
- Ank1 (ankyrin 1, erythroid): Ank1<nb>/Ank1<nb> PMID:1832936; Ank1<nb>/Ank1<nb> PMID:6763106
- Epb41 (erythrocyte membrane protein band 4.1): Epb41<tm1Cnby>/Epb41<tm1Cnby> PMID:9927493
- Hbb-b1 (hemoglobin, beta adult major chain): Hbb-b1<tm1Shs>/Hbb-b1<tm1Shs> PMID:12127975; Hbb-b1<MommeD7>/Hbb-b1<+> PMID:23040355; Hbb-b1<Rbc13>/Hbb-b1<+> PMID:23040355
- Blm (Bloom syndrome, RecQ like helicase): Blm<tm3Ches>/Blm<tm3Ches> PMID:14642567
- Rhbdf1 (rhomboid 5 homolog 1): Rhbdf1/Hba<tm1(RHBDF1/HBA)Ajhs>/Rhbdf1/Hba<tm1(RHBDF1/HBA)Ajhs> PMID:17218265; Rhbdf1/Hba<tm1(RHBDF1/HBA)Ajhs>/Rhbdf1<+> PMID:17218265; Rhbdf1/Hba<tm2Ajhs>/Rhbdf1<+> PMID:17218265
- Hbb (hemoglobin beta chain complex): Hbb<d3th>/Hbb<d3th> PMID:6313205; Hbb<tm1Tow>/Hbb<+> PMID:7568113; Hbb<tm1.1(HBG1,HBB*)Ryan>/Hbb<+> PMID:19098001
- Samd9l (sterile alpha motif domain containing 9-like): Samd9l<tm1Homy>/Samd9l<tm1Homy> PMID:24029230; Samd9l<tm1Homy>/Samd9l<+> PMID:24029230
- Hba (hemoglobin alpha chain complex): Hba<tm1Ney>/Hba<tm1Ney> PMID:12920035; Hba<b2(th)>/Hba<+> PMID:430558; Hba<b3(th)>/Hba<+> PMID:430558; 3 more
- Ccne1 (cyclin E1): Ccne1<tm1Clur>/Ccne1<tm1Clur> PMID:18559482
- Ppp1r15a (protein phosphatase 1, regulatory subunit 15A): Ppp1r15a<tm1.1Ajf>/Ppp1r15a<tm1.1Ajf> PMID:16478986
- Steap3 (STEAP family member 3): Steap3<tm1.1Mdf>/Steap3<tm1.1Mdf> PMID:16227996; Steap3<fred>/Steap3<fred> PMID:18955558; Steap3<tm1.1Atel>/Steap3<tm1.1Atel> PMID:18617898
- Cd59b (CD59b antigen): Cd59b<tm1Jha>/Cd59b<tm1Jha> PMID:12594949
- Ahsp (alpha hemoglobin stabilizing protein): Ahsp<tm1.1Mjwe>/Ahsp<tm1.1Mjwe> PMID:15545996; Ahsp<tm1Mjwe>/Ahsp<tm1Mjwe> PMID:15545996
- Add2 (adducin 2): Add2<tm1Llp>/Add2<tm1Llp> PMID:10485892
- Tmprss6 (transmembrane serine protease 6): Tmprss6<tm1Otin>/Tmprss6<tm1Otin> PMID:18523150
- Fermt3 (fermitin family member 3): Fermt3<tm1Ref>/Fermt3<tm1Ref> PMID:18662549
- Vps13a (vacuolar protein sorting 13A): Vps13a<tm1Asan>/Vps13a<tm1Asan> PMID:15686477
- Sptb (spectrin beta, erythrocytic): Sptb<ja>/Sptb<ja> PMID:6763106

Identifier: MP:0002641
Parent terms: is a abnormal erythrocyte morphology
